Disease: intellectual disability, X-linked 102
Species: Homo sapiens
Database: GenCC gene-disease validity submissions
Identifier: MONDO:0010497

Genes (1):
- DDX3X (DEAD-box helicase 3 X-linked): definitive (x-linked, Ambry Genetics); strong (x-linked, Labcorp Genetics (formerly Invitae)) PMID:26235985; definitive (x-linked, G2P) PMID:26235985 PMID:29490693; strong (x-linked, PanelApp Australia) PMID:25533962 PMID:26235985
